Organism: Homo sapiens
Source: Harmonizome dataset COMPARTMENTS Text-mining Protein Localization Evidence Scores 2025
Set type: cellular component
Association: protein-cellular component associations from automated text-mining of biomedical literature
Measurement: association by text-mining

Genes (1000):
CYCS, SDHA, SDHB, PPARGC1A, COX4I1, UQCRC2, CS, TFAM, SDHD, NDUFB8, ACO2, XDH, UQCRFS1, HIF1A, IDH2, GPX3, INS, GPX2, VDAC1, GPX7, GPX8, GPX5, MFN2, GPX6, ACO1,
IDH1, GAPDH, MTOR, COX4I2, PINK1, SOD2, UQCRC1, CASP3, AKT1, SIRT1, SIRT3, NDUFA9, BCL2, TP53, UCP1, SDHC, DNM1L, DNAH8, UCP2, FBF1, CCNI, MFN1, PKM, IL1B, NDUFS1,
TOMM20, NDUFS4, IL6, PPARG, TNF, COX5A, FIS1, NDUFS3, NFE2L2, HMOX1, NRF1, COX5B, DHODH, LDHA, ATP5F1A, NOX4, GSR, COX10, PRKN, CYBB, BAX, SURF1, PXDNL, POLGARF, UQCRB,
NDUFV1, UQCRQ, SOD1, FXN, CRYZ, PIK3CA, SLC2A1, COXFA4, PIK3CG, CLSTN1, PIK3CB, PTGS1, COX17, NDUFS2, KEAP1, PPIF, PPARA, NOC2L, NANOS3, PPARGC1B, UCP3, CASP9, OGDH, SQOR, ETFDH,
MCU, MDH2, NDUFA5, COX6B1, UQCRH, BCS1L, NDUFS7, NDUFS8, ATP5F1B, NDUFA13, SCO1, COQ9, PARK7, CKM, SLC2A4, COX6A1, HOOK2, MYC, NOX1, NDUFV2, ACOX1, CKMT2, TGFB1, CKMT1B, CKB,
COQ2, SNCA, NDUFA1, SDHAF2, GPX4, NDUFB6, COX7A1, COX7C, UQCR10, UQCR11, DUOX1, ANXA5, STK11, H6PD, MAOB, HSPA9, CLPP, ETHE1, COX15, ATP4A, NDUFS6, ATP12A, COX6C, BNIP3, ACLY,
COX11, COX7A2, MB, MFF, UBL4A, IGF1, ISCU, NFKB1, PFKM, BCL2L1, JUN, APP, ESRRA, PRDX3, IFNG, STAT3, COX7B, HSPA4, PTEN, COQ8A, FOXO3, IMMT, COX6A2, CHCHD4, TWNK,
BECN1, NQO1, ATP5PF, LEP, GLRX, IL10, NDUFA10, EPAS1, APAF1, ADIPOQ, GLIS3, MAOA, ATP5PD, COQ7, NDUFA11, CREB1, COQ6, COX8A, SIRT5, CPT2, FOXO1, CPT1A, NDUFA2, NDUFB3, PDSS1,
PDK4, COX7A2L, CD36, APOE, GSK3B, FGF21, NDUFB9, GCG, MYH14, NDUFA8, HSP90AA1, CCL2, TLR4, PARP1, HSP90AB1, SUCLA2, NDUFB10, GPT, NDUFB7, PDHA1, PGK1, ACADVL, MAPK3, SLC25A4, NANOS1,
PDSS2, COQ4, NDUFB5, DUOX2, NDUFA6, SDHAF1, PTGS2, PFKFB3, BDNF, DHX9, INSR, ATP5PO, NDUFS5, RPS6KB1, COQ8B, NDUFB4, TOMM40, TFB2M, CYP2E1, SCARB2, SCARB1, ACAD9, NDUFA12, SQSTM1, SREBF1,
TXN2, CASP1, GLS2, HSPD1, NFS1, ACADM, ULK1, NCF1, CD4, IDH3A, CASP8, ATP5PB, HADHA, ATP5F1D, SLC16A3, CD8A, ATP5ME, DENR, BNIP3L, ACADL, SLC2A3, ATOX1, PRKACB, TIGAR, TPI1,
PIK3C3, IL1A, TFB1M, NOX5, GPD2, MAP1LC3B, PRKACG, ATG5, ATP5F1E, LRPPRC, ATP5MC1, ECHS1, NDUFC2, SIRT4, CXCL8, ATP5F1C, NDUFA7, OMA1, SLC16A4, POLRMT, NAMPT, IRS1, PPARD, SUCLG1, TH,
VSIG2, CALM3, IL18, ETFB, ETFA, PHB2, NKRF, NNT, ATG7, NDUFA3, MIA3, NFU1, HPRT1, ATP5IF1, CTNNB1, ESR1, NDUFAF1, HADH, CALML4, ENO1, CALML3, CALML6, SUOX, SPG7, CYBA,
CALML5, MPST, SRC, FUNDC1, LOX, HMGCR, CPT1B, COQ3, TMEM127, SIRT2, G6PC1, TAC4, ENDOG, LOC102724560, NANOS2, HSPA5, IL4, B2M, LIAS, DIABLO, GCLC, PHB1, HTRA2, ACSS1, EGFR,
DGUOK, TFRC, KCTD11, ATP5MG, TOMM22, PRODH, EGLN1, YME1L1, MAP3K5, COQ5, ENTPD2, MMP9, LYRM7, COA6, MIEF2, LRRK2, SLC6A3, NDUFB11, TTC19, SOD3, MCL1, MT1E, HSPE1, EDN1, CP,
MICU1, BOLA3, PRDX1, TXNRD2, CPT1C, ATP5MC3, SUCNR1, EGF, RRM2B, GOT2, ATM, PNPLA2, MPV17, SHMT2, NF1, OXA1L, ACE, HADHB, RET, FECH, UQCC1, NDUFAF2, NDUFB1, TOMM70, AFG3L2,
BCL2L11, TXNRD1, MAPK8, TXNIP, DLAT, POTEF, EIF2AK3, PDHB, NFE2, COX14, SIRT6, PRDM16, ACSS2, LYRM4, GFER, CHCHD2, IL2, GLRX2, NCF2, PARL, BRAF, LOC112694756, LETM1, OGG1, GLUL,
NDUFB2, ICAM1, CCND1, RPS2, MYH6, MIURF, NDUFAF4, PPIG, NDUFV3, TIMM17A, TKT, HIGD1A, SLC16A1, GABPB1, NUBPL, ATF4, MAPT, SLC7A11, ACAA2, PYGM, RPTOR, NDUFC1, GLRX5, SLC25A5, TFEB,
SLC25A12, ITPR1, COX19, SLC8B1, G6PC3, RYR1, CDKN2A, GRID1, MPO, TBP, ITPR3, TACO1, AKR1B1, PDK2, ACADS, SLC25A20, AIFM2, LIPE, PRDX2, ISCA2, ACACA, TSC2, RYR2, ATP5MF, NOX3,
TINAGL1, IBA57, ALDH2, GCLM, VDAC3, ALDH5A1, SLC1A5, RPS3, G6PC2, COXFA4L2, SIRT7, UQCC2, NGB, VCAM1, CHCHD10, COX18, KIT, CFAP410, TRMU, NDUFAF5, FDXR, CIDEA, FN1, OXCT1, METAP1,
ACSL4, ECSIT, IREB2, COX20, SLC11A2, IDH3B, FBXO32, CHCHD3, SLC25A3, HMGCS2, HDAC9, TKTL1, DARS2, FTH1, DLST, HPGDS, COX6B2, SLC25A6, SLC2A2, NGF, PSEN1, SLC25A27, ERBB2, ADRB3, CAMKK2,
NDUFAF6, DDIT3, VHL, DHFR, ATP7A, SDHAF4, ISCA1, H3-4, COA3, SCD, H3-7, H3C13, SLC31A1, H3-5, SSBP1, ATF6, MRPS7, TARDBP, PCK2, FOS, PGAM5, HIGD2A, TIMM50, DNTT, PRKAB1,
RHOT1, FABP4, EIF2S1, TKTL2, FDX1, SLC25A14, TSPO, ARG2, FBP1, SLC5A2, XBP1, PGK2, NFKBIA, CDPF1, PFKL, PFKP, PYGL, TMEM70, TUFM, HCCS, TBL1X, GDF15, FLAD1, TALDO1, PHGDH,
PDGFRA, MSTN, TLR2, MMP2, CD44, ERN1, PCK1, MTR, EIF4EBP1, IGF1R, TIMM44, COA5, SLC25A11, ACSL1, CYB5A, PMAIP1, DNMT1, BACE1, PTPRC, UQCC3, AIFM1, HMGB1, YWHAZ, SLC25A10, ATF5,
ITGAM, XIAP, PDP2, LPL, NCF4, APEX1, HAMP, SLC25A1, FAM20C, SERPINE1, TRIM31, SDHAF3, ATP5MC2, MLYCD, MICU2, PCDHB16, EIF5B, ALAS1, CYB5B, PYGB, EIF2AK2, HMBS, CISD1, RIPK1, ADH5,
SAMM50, ACHE, TCHP, GABARAPL1, KLK15, SESN2, MSS51, ATG12, POMC, MAF, MTO1, PPIA, MDM2, GFAP, UCN, PET100, FASLG, IDH3G, NPPA, CAV1, TIMM21, CA9, SLC40A1, DPP4, SLCO6A1,
SCO2, MTHFD1, FOXRED1, MCAT, YARS2, HSPB1, AASDH, MTHFD2, HMOX2, HSD17B10, SHMT1, TNFRSF1A, DNAJC19, EP300, PRDX5, CASP7, TMEM126B, SORD, ROMO1, ESR2, OPTN, SOX2, CUL3, CSF2, RIPK3,
ATPAF2, EHHADH, COQ10B, AIF1, CCS, MYH2, EGLN3, CD68, MYOD1, PCNA, FNDC5, ALDH4A1, CD34, MARCHF5, MCUR1, ABL1, MYH4, PTPN1, IRS2, GLB1, CLPB, AOX1, GABARAPL2, PPID, POU5F1,
RPL13A, DNAJC15, EGLN2, FDX2, FOXP3, CD274, IL13, RPS6KB2, MLXIPL, CALR, OTC, HSPA8, STAT1, PECAM1, MYOG, MAVS, GPT2, SLC3A2, RPL32, PLIN1, DHFR2, LDHC, TERT, RETN, PFKFB4,
ADI1, PLPP6, ASS1, SRXN1, ANXA8L1, MMUT, IKBKB, FZR1, MPC1, TK2, RARS2, ASNS, HSPB3, PRDX4, BMAL1, JAK2, DIO2, ESRRG, PON1, PTPMT1, RETNLB, DMD, TLR9, IFNB1, CDK4,
MLKL, ATF3, MYD88, CYB5R3, ATP7B, COQ10A, MUL1, ADCY10, NANOG, CIAO3, FTL, PRKAA1, VCP, ATP13A2, TRIM63, DDIT4, CCL5, CDK1, MTERF1, CYP51A1, IDO1, GLP1R, MAP1S, AGER, CANX,
HRAS, PFKFB2, AARS2, CTSB, RHEB, PNPT1, PFKFB1, CYP3A4, RPS6, AHR, PGAM4, SLC25A19, TRAP1, GSDMD, EIF2AK4, MAP1LC3A, NCOA4, PSEN2, GSTP1, MAP2K1, COL1A1, CLPX, NMNAT1, HSCB, TIMMDC1,
KDR, BDH1, CGAS, BBC3, MAP1B, PDK3, CD38, SYP, ALAS2, AMPD1, ATP2A2, ENO2, COX16, PSAT1, TET2, SUCLG2, ATP5MK, RHOA, GHRL, MYH7, BLVRA, DNM1, OPA3, BIRC5, LARS2,
SLC25A28, GSTM2, ACACB, MRPS22, MAPK14, NLRX1, KLF4, LGALS4, CXCL12, CALCOCO2, NFE2L1, DNAJB1, BRCA1, ELP6, HSPB2, LAMP1, FUS, H2AX, SELE, RPS18, LCN2, HIF3A, KCNA3, KNG1, CTRL,
ABCB7, APOB, PUS1, PLA2G6, SMAD3, IVD, RUNX2, RELA, CCNL2, FBXL4, ATPAF1, PET117, CRAT, EIF4E, TIMM9, SLC25A13, RICTOR, LDLR, CXCL10, MAPK1, HSPA1B, GTPBP3, TIMP1, GRPEL1, TIMM10,
VDAC2, ENO3, CTSS, TIMM13, TRAF6, DECR1, MRC1, YY1, ACOX3, RPLP0, DNMT3A, SREBF2, MRPL12, HDAC1, ABCA1, TRPV1, ACSL5, RPIA, OGDHL, BCL2L2, MGME1, THY1, FABP3, GCDH, HMGCS1,
GJA1, CDK5, KAT2B, CDK2, MRPS5, KAT2A, AKT2, FASTKD2, CAMK4, CCN2, CXCR4, COA4, E2F1, CHCHD7, MYF5, AGK, CTSD, GOLT1A, SLIRP, ATG3, FADD, PRKG1, RBFOX3, LTF, TYR,
SLC1A2, APOO, IGF2, ASL, TRMT10C, NR1H4, AGTR1, DGAT1, SLC27A1, CARS2, CEBPA, FGF4, COA7, ELAC2, SNAI1, CXCL1, MAX, LPIN1, GFM1, ABCB1, LEPROT, CTLA4, UBC, FGF7, FGF8,
LCLAT1, RPE, GSTM1, IFNA1, LDHAL6B, ACSL3, FOXO4, GADD45GIP1, MRPS16, PRKAA2, HSP90B1, TFE3, SLC7A5, DAND5, RAD51, PLIN5, HIBCH, EEF1A1, EGR1, NLRP3, TBK1, TIMM8A, SMDT1, COMT, PTCD3,
UMPS, CHCHD6, REL, DAO, CYP1A2, NDUFAF7, MMP3, BCAT1, CD300C, HMGCL, SMAD2, FGF10, ELOVL3, CD28, RTL10, FGF9, AMBRA1, FGF20, DBH, LDHAL6A, NARS1, STOM, FGF18, FGF5, ERLN

Gene list: Respirasome
Link: http://amigo.geneontology.org/amigo/term/GO:0070469
